Organism: Homo sapiens
Source: DSigDB
Evidence: PubChem bioassay activity

Targets (3):
- NR1I2 (nuclear receptor subfamily 1 group I member 2): Potency 63.0957 uM
- AHR (aryl hydrocarbon receptor): Potency 30.6379 uM; AhR Potency (uM) 37.1186 uM; AhR Potency (uM) 57.3004 uM; Potency 60.6957 uM
- ESR1 (estrogen receptor 1): Potency 48.5577 uM; Potency 48.9782 uM; Potency 54.0951 uM; Ratio Potency (uM) 54.9544 uM

Compound: 3-Hydroxy-2-naphthoic acid
